Organism: Mus musculus
Source: Mouse Genome Informatics, Mammalian Phenotype annotations of single-gene genotypes
Further genes annotated only to more specific terms: 5733

Genes whose perturbation gives this phenotype (5):
- Kcnh3 (potassium voltage-gated channel, subfamily H (eag-related), member 3): Kcnh3<tm1.2Tije>/Kcnh3<tm1.2Tije> PMID:37516908
- Kcnh8 (potassium voltage-gated channel, subfamily H (eag-related), member 8): Kcnh8<tm1.1Jmn>/Kcnh8<tm1.1Jmn> PMID:37516908
- Bex3 (brain expressed X-linked 3): Bex3<em1Jjcar>/Bex3<em1Jjcar> PMID:33100228
- Scn9a (sodium channel, voltage-gated, type IX, alpha): Scn9a<em1Wlf>/Scn9a<em1Wlf> PMID:33323889
- Npl (N-acetylneuraminate pyruvate lyase): Npl<em2Avps>/Npl<em2Avps> PMID:37390204

Phenotype: behavior/neurological phenotype
the observable actions or reactions of mammalian organisms that are manifested through development and lifespan
Identifier: MP:0005386
Synonyms: behaviour/neurological phenotype
Parent terms: is a mammalian phenotype
Child terms with annotated genes: abnormal behavior (5737)
